Organism: Homo sapiens
Source: Gene Ontology annotations
Aspect: biological process
Evidence codes: IEA electronic annotation; ISS sequence or structural similarity

Genes annotated directly (2):
- DLX1 (distal-less homeobox 1): involved in, ISS; IEA
- DLX2 (distal-less homeobox 2): involved in, ISS; IEA

GO term: positive regulation of amacrine cell differentiation
Any process that activates or increases the frequency, rate or extent of amacrine cell differentiation.
Identifier: GO:1902871
Synonyms: positive regulation of amacrine neuron differentiation; up regulation of amacrine cell differentiation; up regulation of amacrine neuron differentiation; up-regulation of amacrine cell differentiation; up-regulation of amacrine neuron differentiation; upregulation of amacrine cell differentiation
Parent terms: is a positive regulation of neuron differentiation; is a regulation of amacrine cell differentiation
Regulates: positively regulates amacrine cell differentiation
